# alpha-2 macroglobulin receptor activity

Organism: Mus musculus
Source: Gene Ontology annotations
Aspect: molecular function
Evidence codes: IEA electronic annotation; ISO sequence orthology; ISS sequence or structural similarity

Combining with alpha-2 macroglobulin and delivering alpha-2 macroglobulin into the cell via receptor-mediated endocytosis.

Genes annotated directly (1):
- Lrp1 (low density lipoprotein receptor-related protein 1): enables, ISS; ISO; IEA

Identifier: GO:0016964
Parent terms: is a cargo receptor activity
